primitive hemopoiesis
Bos taurus, Gene Ontology annotations

A first transient wave of blood cell production that, in vertebrates, gives rise to erythrocytes (red blood cells) and myeloid cells.

Identifier: GO:0060215
Synonyms: primitive haematopoiesis; primitive haemopoiesis
Parent terms: is a embryonic hemopoiesis
Aspect: biological process
Evidence codes: ISS sequence or structural similarity

Genes annotated directly (1):
- THOC5 (THO complex subunit 5): involved in, ISS
